Organism: Homo sapiens
Source: Harmonizome dataset HMDB Metabolites of Enzymes
Set type: metabolite
Association: protein-metabolite associations by manual literature curation
Measurement: association by literature curation

Genes (34):
- APOA1 (apolipoprotein A1)
- APOA4 (apolipoprotein A4)
- APOA5 (apolipoprotein A5)
- APOB (apolipoprotein B)
- APOC3 (apolipoprotein C3)
- APOE (apolipoprotein E)
- CD36 (CD36 molecule (CD36 blood group))
- CEL (carboxyl ester lipase)
- CES1 (carboxylesterase 1)
- CETP (cholesteryl ester transfer protein)
- CPT1A (carnitine palmitoyltransferase 1A)
- CPT1B (carnitine palmitoyltransferase 1B)
- CPT2 (carnitine palmitoyltransferase 2)
- DGAT1 (diacylglycerol O-acyltransferase 1)
- DGAT2 (diacylglycerol O-acyltransferase 2)
- LIPA (lipase A, lysosomal acid type)
- LIPC (lipase C, hepatic type)
- LIPE (lipase E, hormone sensitive type)
- LIPF (lipase F, gastric type)
- LIPG (lipase G, endothelial type)
- LPL (lipoprotein lipase)
- MGLL (monoglyceride lipase)
- MOGAT1 (monoacylglycerol O-acyltransferase 1)
- MOGAT2 (monoacylglycerol O-acyltransferase 2)
- MOGAT3 (monoacylglycerol O-acyltransferase 3)
- MTTP (microsomal triglyceride transfer protein)
- P4HB (prolyl 4-hydroxylase subunit beta)
- PLB1 (phospholipase B1)
- PNLIP (pancreatic lipase)
- PNLIPRP1 (pancreatic lipase related protein 1)
- PNLIPRP2 (pancreatic lipase related protein 2 (gene/pseudogene))
- PNPLA3 (patatin like domain 3, 1-acylglycerol-3-phosphate O-acyltransferase)
- PNPLA4 (patatin like domain 4, phospholipase and triacylglycerol lipase)
- SLC27A1 (solute carrier family 27 member 1)

Gene set: TG(18:3(6Z,9Z,12Z)/14:0/20:3n6)
Link: http://www.hmdb.ca/metabolites/HMDB52847
